microRNA set: NONHSAG011174
Species: Homo sapiens
Database: miEAA, NPInter mature

microRNAs (9):
hsa-miR-296-3p, hsa-miR-363-5p, hsa-miR-33a-3p, hsa-miR-186-3p, hsa-miR-326, hsa-miR-330-3p, hsa-miR-328-3p, hsa-miR-129-5p, hsa-miR-140-3p
